# GOBP_RNA_SPLICING

Organism: Homo sapiens
Source: MSigDB 2026.2.Hs, GO biological process

RNA splicing

Members (439):
AAR2 ACIN1 AFF2 AHNAK AHNAK2 AKAP17A ANGEL2 AQR ARB2A ARGLU1 ARL6IP4 ARMC7 ARVCF ATXN7 ATXN7L3 BANP BCAS2 BCLAF3 BRDT BUD13 BUD31 C1QBP C9orf78 CACTIN CASC3
CCAR2 CCDC12 CCNL1 CCNL2 CD2BP2 CDC40 CDC5L CDK11A CDK11B CDK12 CDK13 CELF1 CELF2 CELF3 CELF4 CELF5 CELF6 CENATAC CIRBP CIRSR CLASRP CLK1 CLK2 CLK3 CLK4
CLNS1A CLP1 COIL CRIPT CRNKL1 CTNNBL1 CWC15 CWC22 CWC25 CWC27 CWF19L1 CWF19L2 DAZAP1 DBR1 DCPS DDX1 DDX17 DDX20 DDX23 DDX39A DDX39B DDX41 DDX42 DDX46 DDX47
DDX5 DHX15 DHX16 DHX35 DHX38 DHX40 DHX8 DHX9 DNAJC17 DYRK1A EFTUD2 EIF4A3 ENY2 ERN1 ESRP1 ESRP2 ESS2 FAM120A FAM120A2P FAM32A FAM50A FASTK FMR1 FRA10AC1 FRG1
FUS GCFC2 GEMIN2 GEMIN4 GEMIN5 GEMIN6 GEMIN7 GEMIN8 GPATCH1 GPATCH11 GPKOW GRSF1 H1-2 H1-3 HABP4 HNRNPA1 HNRNPA1L2 HNRNPA1L3 HNRNPA2B1 HNRNPA3 HNRNPC HNRNPF HNRNPH1 HNRNPH2 HNRNPH3
HNRNPK HNRNPL HNRNPLL HNRNPM HNRNPR HNRNPU HNRNPUL1 HNRNPUL2 HOXB-AS3 HSPA1A HSPA8 HTATSF1 IK ILDR1 ILDR2 ILF3 ISY1 IVNS1ABP JMJD6 KAT2A KAT2B KHDC4 KHDRBS1 KHDRBS2 KHDRBS3
KHSRP KIN LARP7 LSM1 LSM2 LSM3 LSM4 LSM5 LSM6 LSM7 LSM8 LUC7L LUC7L2 LUC7L3 MAGOH MAGOHB MBNL1 MBNL2 MBNL3 METTL14 METTL16 METTL3 METTL4 MFAP1 MPHOSPH10
MTREX MYOD1 NCBP1 NCBP2 NCBP2L NKAP NOL3 NONO NOVA1 NOVA2 NRDE2 NSRP1 NUCLEOLIN NUP98 PABPC1 PAXBP1 PCBP4 PDCD7 PHF5A PIK3R1 PLRG1 PNN POLR2A PPARGC1A PPIE
PPIG PPIH PPIL1 PPIL2 PPIL3 PPIL4 PPP1R9B PPWD1 PQBP1 PRDX6 PRKRIP1 PRMT1 PRMT5 PRMT7 PRP4K PRPF18 PRPF19 PRPF3 PRPF31 PRPF38A PRPF38B PRPF39 PRPF4 PRPF40A PRPF40B
PRPF6 PRPF8 PRX PSIP1 PSME3IP1 PTBP1 PTBP2 PTBP3 PUF60 PYROXD1 QKI RALY RBFOX1 RBFOX2 RBFOX3 RBM10 RBM11 RBM12 RBM12B RBM14 RBM15 RBM15B RBM17 RBM20 RBM22
RBM23 RBM24 RBM25 RBM3 RBM38 RBM39 RBM4 RBM41 RBM42 RBM44 RBM47 RBM48 RBM4B RBM5 RBM6 RBM7 RBM8A RBMX RBMX2 RBMXL1 RBMXL2 RBMXL3 RBMY1A1 RBMY1B RBMY1D
RBMY1E RBMY1F RBMY1J RBPMS RBPMS2 REST RNF113A RNF113B RNPC3 RNPS1 RP9 RPS13 RPS26 RPS6KB1 RRAGC RRP1B RSRC1 RSRP1 RTCB RTRAF SAP18 SAP30BP SART1 SART3 SCAF11
SCNM1 SDE2 SETX SF1 SF3A1 SF3A2 SF3A3 SF3B1 SF3B2 SF3B3 SF3B4 SF3B5 SF3B6 SFPQ SFSWAP SGF29 SLC38A2 SLU7 SMN1 SMN2 SMNDC1 SMU1 SNIP1 SNRNP200 SNRNP25
SNRNP27 SNRNP35 SNRNP40 SNRNP48 SNRNP70 SNRPA SNRPA1 SNRPB SNRPB2 SNRPC SNRPD1 SNRPD2 SNRPD3 SNRPE SNRPF SNRPG SNRPGP15 SNRPN SNU13 SNW1 SON SRPK1 SRPK2 SRPK3 SRRM1
SRRM2 SRRM3 SRRM4 SRSF1 SRSF10 SRSF11 SRSF12 SRSF2 SRSF3 SRSF4 SRSF5 SRSF6 SRSF7 SRSF8 SRSF9 STH STRAP SUPT20H SUPT3H SUPT7L SYF2 SYNCRIP TADA1 TADA2B TADA3
TAF10 TAF12 TAF12-DT TAF5L TAF6L TAF9 TARDBP TCERG1 TFIP11 TGS1 THRAP3 THUMPD2 TIA1 TIAL1 TMBIM6 TRA2A TRA2B TRPT1 TRRAP TSEN15 TSEN2 TSEN34 TSEN54 TSLIG1 TSLIG2
TSLIG3A TSLIG3B TSSC4 TXNL4A TXNL4B U2AF1 U2AF1L4 U2AF2 UBL5 USB1 USP22 USP39 USP4 USP49 WBP11 WBP4 WDR70 WDR77 WDR83 WEE2-AS1 WT1 WTAP XAB2 YJU2 YJU2B
YTHDC1 ZBTB7A ZC3H10 ZC3H14 ZCCHC8 ZCRB1 ZMAT2 ZMAT5 ZNF326 ZNF638 ZNF830 ZPR1 ZRSR2 ZRSR2P1

Exact source: GO:0008380
